Organism: Homo sapiens
Source: Enrichr library GO Biological Process 2026
Set type: genes annotated to a Gene Ontology biological process
Resource: http://www.geneontology.org/

Genes (84):
- ADAM17 (ADAM metallopeptidase domain 17)
- ADAMTSL2 (ADAMTS like 2)
- ARID4A (AT-rich interaction domain 4A)
- ARID4B (AT-rich interaction domain 4B)
- ASPN (asporin)
- BAMBI (BMP and activin membrane bound inhibitor)
- BCL9L (BCL9 like)
- BMP2 (bone morphogenetic protein 2)
- BRMS1 (BRMS1 transcriptional repressor and anoikis regulator)
- BRMS1L (BRMS1 like transcriptional repressor)
- CD109 (CD109 molecule)
- CDH3 (cadherin 3)
- CIDEA (cell death inducing DFFA like effector a)
- CILP (cartilage intermediate layer protein)
- DAND5 (DAN domain BMP antagonist family member 5)
- EID2 (EP300 interacting inhibitor of differentiation 2)
- EMILIN1 (elastin microfibril interfacer 1)
- ENG (endoglin)
- FAM89B (family with sequence similarity 89 member B)
- FBN1 (fibrillin 1)
- FBN2 (fibrillin 2)
- FKBP1A (FKBP prolyl isomerase 1A)
- GDF15 (growth differentiation factor 15)
- HDAC1 (histone deacetylase 1)
- HDAC2 (histone deacetylase 2)
- HSPA1A (heat shock protein family A (Hsp70) member 1A)
- HTRA3 (HtrA serine peptidase 3)
- HTRA4 (HtrA serine peptidase 4)
- IL17RD (interleukin 17 receptor D)
- ING1 (inhibitor of growth family member 1)
- ING2 (inhibitor of growth family member 2)
- INTS9 (integrator complex subunit 9)
- LDLRAD4 (low density lipoprotein receptor class A domain containing 4)
- LEMD3 (LEM domain containing 3)
- LRRC32 (leucine rich repeat containing 32)
- MECOM (MDS1 and EVI1 complex locus)
- MTMR4 (myotubularin related protein 4)
- NKX2-1 (NK2 homeobox 1)
- OGT (O-linked N-acetylglucosamine (GlcNAc) transferase)
- OVOL2 (ovo like zinc finger 2)
- PBLD (phenazine biosynthesis like protein domain containing)
- PDPK1 (3-phosphoinositide dependent protein kinase 1)
- PEG10 (paternally expressed 10)
- PIN1 (peptidylprolyl cis/trans isomerase, NIMA-interacting 1)
- PMEPA1 (prostate transmembrane protein, androgen induced 1)
- PPARA (peroxisome proliferator activated receptor alpha)
- PPARG (peroxisome proliferator activated receptor gamma)
- PPM1A (protein phosphatase, Mg2+/Mn2+ dependent 1A)
- PRDM16 (PR/SET domain 16)
- RBBP4 (RB binding protein 4, chromatin remodeling factor)
- RBBP7 (RB binding protein 7, chromatin remodeling factor)
- SAP130 (Sin3A associated protein 130)
- SAP30 (Sin3A associated protein 30)
- SAP30L (SAP30 like)
- SIN3A (SIN3 transcription regulator family member A)
- SINHCAF (SIN3-HDAC complex associated factor)
- SIRT1 (sirtuin 1)
- SKI (SKI proto-oncogene)
- SKIL (SKI like proto-oncogene)
- SKOR2 (SKI family transcriptional corepressor 2)
- SLC2A10 (solute carrier family 2 member 10)
- SMAD6 (SMAD family member 6)
- SMAD7 (SMAD family member 7)
- SMURF1 (SMAD specific E3 ubiquitin protein ligase 1)
- SMURF2 (SMAD specific E3 ubiquitin protein ligase 2)
- SNX25 (sorting nexin 25)
- SNX6 (sorting nexin 6)
- SPRED1 (sprouty related EVH1 domain containing 1)
- SPRED2 (sprouty related EVH1 domain containing 2)
- SPRED3 (sprouty related EVH1 domain containing 3)
- SPRY1 (sprouty RTK signaling antagonist 1)
- SPRY2 (sprouty RTK signaling antagonist 2)
- STRAP (serine/threonine kinase receptor associated protein)
- STUB1 (STIP1 homology and U-box containing protein 1)
- SUDS3 (SIN3A corepressor complex component SDS3)
- TET1 (tet methylcytosine dioxygenase 1)
- USP15 (ubiquitin specific peptidase 15)
- VASN (vasorin)
- VEPH1 (ventricular zone expressed PH domain containing 1)
- WFIKKN1 (WAP, follistatin/kazal, immunoglobulin, kunitz and netrin domain containing 1)
- WFIKKN2 (WAP, follistatin/kazal, immunoglobulin, kunitz and netrin domain containing 2)
- XBP1 (X-box binding protein 1)
- ZBTB7A (zinc finger and BTB domain containing 7A)
- ZNF451 (zinc finger protein 451)

Gene set: Negative Regulation of Transforming Growth Factor Beta Receptor Signaling Pathway (GO:0030512)
